Organism: Homo sapiens
Source: DisGeNET, curated associations
Class: Congenital Abnormality

Associated genes (4):
- GJA1 (gap junction protein alpha 1): score 1.00; CTD, GENOMICS_ENGLAND, ORPHANET, UNIPROT; 8 papers
- PTCH1 (patched 1): score 0.30; ORPHANET; 1 papers
- PTCH2 (patched 2): score 0.30; ORPHANET; 2 papers
- SUFU (SUFU negative regulator of hedgehog signaling): score 0.30; ORPHANET; 3 papers

Disease: Oculo-dento-digital syndrome
UMLS: C0812437
